# PMC7000350-mmc2.xlsx-PHF8 DRG In HER2 signaling-Supplementary Table 3 Identification Of PHF8 Differentially Regulated Genes In HER2 Signalling In MCF10A Cells ERBB2

Organism: Homo sapiens
Source: Enrichr library Rummagene kinases
Set type: gene sets mined from supplementary tables of open-access papers
Resource: https://rummagene.com/

Genes (263):
MYZAP, SORT1, PCOLCE2, SLC39A8, MMP19, PPP1R9A, PDGFRA, SLC43A1, ULBP2, PROSER3, UBL3, FOXA2, KIF6, TMEM139, CXCR4, SEMA6A, KLHDC8B, HMOX1, PIK3C2G, ULBP1, NAMPT, HTR7, PID1, ACER3, CBLB,
RBMS3, CCDC190, GNG11, LYAR, PTPRO, TRIM50, KCNK2, CCDC3, SLC16A14, FST, DOCK4, SH3BP1, PPM1L, INSIG1, ABHD4, SUSD1, RYR1, OR2A7, NUTM2E, DCAF4L1, SERPINE2, APOBEC3D, ADRA1D, PRSS23, MEGF9,
EXO5, GPX3, TMEM132B, COL24A1, DAB2, TMEM63C, ANK2, FBXW10B, ACO1, GLIS3, STAT5A, H2BC11, TDRD5, NUP210, CD83, INMT, MAST1, FOXD4L4, SAMD12, SYNE1, NUTM2G, FRZB, CHPT1, SULF1, NME2,
CHST7, EPHX1, SNAI1, WNT5A, DHRS9, KLRC4-KLRK1, NUTM2B, DNER, OR2A4, MEGF11, GLCCI1, PTPRZ1, FBXW10, UGP2, STAT4, CDC6, TSPAN9, DCAF4, TOX, ARID5A, TMPRSS5, TGFA, KIAA1671, GCNT4, PRKAR2B,
PTGER2, CA12, WDR31, TSPOAP1, DCBLD1, IL1RAP, SLC2A6, SYK, LIPI, POLR2M, IL15RA, PCDHGA12, NGFR, ADARB2, APOBEC3F, VWA5A, C1S, GFAP, SERPINB10, CREG2, SFXN5, SYNGAP1, KCNB1, DOCK8, MYPOP,
BTG1, MAN1A1, PRAF2, NUTM2A, SNX18, COQ10B, WNT5B, CHGB, IGSF9B, SAA1, CD1D, TGM2, KLF9, HTRA1, CYRIA, TSHZ2, E2F1, NPR3, MRAP2, CREBRF, GCLC, GPAT3, TMEM61, DCAF4L2, LRRC37B,
HCST, LARGE1, JCAD, ROBO4, SPATA6, SHISAL1, ZFYVE1, PLPP4, CD74, DSC3, IL24, DCN, IL6, PTPRS, PCDHGB8P, GFPT2, HABP4, CCDC71L, KLRK1, LHFPL6, CD80, CIITA, GLRX, SAMSN1, ZFHX2,
SULT1E1, LRRC37A, FOXD4L6, FGF11, PRR15, TGM4, APOBEC3H, APOBEC3B, FOXD4L1, NEURL1B, MBTD1, SFMBT2, TGFBR3, APOBEC3G, FOXD4, PLCB1, B3GNT7, MB21D2, F5, ACTBL2, ARHGAP23, HSH2D, CYFIP2, SYNPO, SERPINI1,
LRRC37A2, KLRC4, CAPSL, BCL6, FOXD4L3, NIPSNAP3B, NME2P1, NME1-NME2, PRNP, SERTAD4, EPHA4, KIAA0513, ETNK2, SAA2, BCAS3, NR1D2, ZMYND15, PPEF1, TNIP3, KLRC2, IL17RE, GCOM1, LAMA2, EPB41L4A, ABHD1,
TCF7L2, NLGN4Y, COL16A1, ZBED3, SLC25A33, AREG, AIM2, LRRC37A3, LPAR1, SLC9C1, ADGRL3, GPR63, MAOB, GSE1, CEBPA, PODXL, FOXD4L5, PAG1, MAP6, NIPSNAP3A, MYO1B, IL12RB2, NUTM2F, TMEM86A, ULBP3,
TSC22D3, KLHL24, CHD5, PROX1, TGFB2, NUTM2D, FERMT3, NAP1L3, APOBEC2, CYP1A1, SEPTIN3, ARID5B, NLGN4X

Study: PMC7000350
